Factor: Chd2 (chromodomain helicase DNA binding protein 2)
Species: Mus musculus
Database: ChIP-Atlas target genes
Method: ChIP-seq peaks within 1 kb of the transcription start site, averaged over public experiments; at most 1,000 genes are listed

Genes ranked by mean peak score (999):
Wdr27, 1600012H06Rik, Sec23ip, Zbtb40, Scamp5, Lamp1, Qrich1, Psmb2, Tspyl1, Denr, Rps7, Nudt1, Crebzf, Dbr1, Dffa, Styxl1, Mdh2, Mfsd8, Cct8, Fam76a, Atf2, Abhd18, Ttc14, Psmd5, Fadd,
Vmac, Ndufa11, Ireb2, Xpc, Lsm3, Eif4a3, Ddx20, Nsun3, Naa35, Micu2, Slc35b4, Ssbp1, Wdr77, Atp5pb, Abi1, Flad1, Stxbp4, Cox11, Uhrf2, Micos10, Creld2, Alg12, Tmem209, Ssmem1, Gdi2,
4833439L19Rik, Wdr6, Atp5f1b, Hspa4, Rnpc3, Eif5, Tas1r1, Nol9, Mob1a, Exo5, Rps3a1, Rps19, Ncoa4, Rraga, B230219D22Rik, Smim10l1, Golm2, Arf3, Gpbp1, Supt5, Polr2b, Noa1, Mapk14, Coq9, Ciapin1,
Josd2, Katnb1, Cdk12, Rbm26, Cenpt, Akap11, Nop14, Grk4, Copb2, Haspin, Edrf1, Slc25a4, Zfp566, Hsbp1, Stk38l, Sugp1, Mau2, Dnm2, Sp2, Ubr3, Tom1, Rbm39, Ptgr2, Tcf25, Zfp317,
Cdc5l, Btbd10, Chuk, Nkrf, Phf12, Tmco1, Zswim4, Rpl7a, Med22, Lrif1, Prdx1, Slc39a9, Erh, Ankfy1, Ube2d3, BC004004, Fubp1, Dnajb4, Rpl26, Asph, Puf60, Spdl1, Rc3h2, Slc39a3, Rab5b,
Rpp38, Mms22l, Ift74, Vps4b, Tpp1, Abhd2, Luc7l2, Sipa1l1, Gpatch3, Ska3, Sharpin, Mrpl57, Maf1, Spc25, Npm1, Tmem94, Rpl10a, Zfp689, Tepsin, Ndufaf8, Ikzf5, Acadsb, Tmem134, Aip, Zzz3,
Nudt2, Kif24, Gmppa, Mre11a, Ankrd49, Vdac3, Polr2e, Tab3, Thada, Dguok, Kazald1, Srcap, Ddhd2, Cul5, Cct5, Atpsckmt, Rab33b, Naa25, Naa38, Cyb5d1, Ngdn, Agl, Ssr4, Idh3g, Ercc6l2,
Map3k7, Cox14, Tasor2, H2-M3, Mettl16, Ptpn4, Srp19, Pnpla6, Sap18b, Sap18, Slc39a7, Rxrb, Nfatc2ip, Nanp, Nup58, Rps28, Rnf4, Ndufa7, Icmt, Gm5165, Smarca5, Mak16, H2-Eb1, Herc1, Prpf4,
Cdc26, Ramac, Ints9, Hmbox1, Srsf10, Wdr73, Thap1, Spsb3, Nubp2, Yipf3, Polr1c, Asxl1, Zwilch, Rpl4, Trappc2, Ofd1, Tubgcp5, Mysm1, Timm13, Cdc20, Slc15a4, Ppp4r3b, Pbld2, Hnrnph3, Smdt1,
Ino80, Adnp, Snrpg, Zfp91, Lpxn, Pik3r2, Rnf5, Top2a, Rpl12, Lrsam1, Ankrd54, Glce, Nfyc, Nol11, Nop58, Mrtfb, Bzw1, Hnrnpc, Evi5l, Get4, Sec62, Slc12a2, Dars1, Rbm15, Tmem129,
Tacc3, Chmp4b, Septin7, Zfp691, Chaf1a, Pibf1, Dis3, Banp, Ralbp1, Bckdk, Cdc45, Ube2d2a, Taok1, Lsm8, Bmal1, Zfp386, Tmem18, Vmp1, Ptrh2, Smg5, Rmi1, Hnrnpk, Mpc2, Dcaf6, Dnajc27,
Top2b, H2-Q4, Mrps14, Hells, BC051142, Clptm1, Rfx1, Strip1, Phf5a, Aco2, Atf7, Khsrp, Zfp33b, Ergic2, Dctn2, Mbtps1, Wnk1, Btn2a2, Psph, Cct6a, Cd2bp2, Pmf1, Zmym3, Camk2d, Ncapg,
Ankhd1, Pop7, Tmem127, Ciao1, Rab6a, Lsm14a, Yod1, Rpl17, Ogfod1, Nudt21, Tom1l2, Drc3, Exosc10, Tcerg1, Mob1b, Matr3, Rab5c, Slc25a11, Rnf167, Rps15a, Zswim3, Acot8, Gm12258, Nprl3, Gm51425,
Kpna2, Enkd1, 4933405L10Rik, Akap1, Brf1, Arid4a, Ppcdc, Relch, Pign, Ttc32, Tmem107, Nlk, Med24, Lrch4, Cic, Tcam1, Tmem183a, Slc68a2, H2-L, H2-D1, Cdr2, Troap, 1110004F10Rik, Siah1b, Ell,
Usp47, Aga, Ncapg2, H2-DMb1, Rps21, Churc1, Dnajc12, Tcf3, Cdca8, Airim, Csde1, Drg1, Dzip3, Cip2a, Chlsn, Rfx5, Ccdc62, Med1, Slc5a6, Atraid, Etfa, Cep350, Trim26, Gpr19, Lyrm7,
Ehd1, Nup153, Srrt, Poldip3, Huwe1, Rcc1l, Timm17a, Kdm4d, Cwc15, Rps6, Mrpl40, Hira, Cox7b, Bod1, Phb1, Osbp, Map2k2, Rfesd, Nptn, Rab11b, Stip1, Rpl23a, B2m, Traf2, Ahctf1,
Ccdc71, Eif2ak3, Ap2a1, Spata33, Chmp1a, G3bp1, Pcmtd1, Gga1, H2-Ob, Stx4a, Fbh1, Ankrd16, Poc5, Myef2, Snrpf, Shprh, Marchf7, Hdac6, Suv39h1, Fundc2, H2-Q9, H2-Q7, Pabpn1, Gid8, Dido1,
Stt3a, Ccz1, Isoc2b, Dolpp1, Snrnp200, 1810024B03Rik, Pcnt, Cd2ap, Lrrc28, Vcp, Prdx4, Thap7, Mafg, Cand1, Etf1, Nmd3, Atp5mc1, Nrbf2, Haus5, Wdr44, Txndc9, Eif5b, Parpbp, Nup37, Xab2,
Pet100, Anp32e, Cnot3, Psmd3, Haus1, Paip2b, Wrap53, Trp53, Eaf2, Mis12, Derl2, Mr1, Bcas3, Ccnt1, Gm6712, Agbl3, Rfc5, Srsf4, Zfp512b, Smndc1, Psmb3, Cry2, Aff4, Kmt5c, Dhx9,
Chst12, Sec63, Ncdn, AU040320, Cnep1r1, Klhdc10, Kin, Atp5f1c, Aptx, Sp1, Ppm1g, Spag7, Tmx2, Med19, Ssr1, Cwc22, Cltc, Syvn1, Ska2, Prr11, Canx, Ube2c, Zfp687, Zfp346, Hnrnpl,
Gbf1, Ppip5k2, Gin1, Bclaf1, Hspa5, Tex9, Faap24, Pfkfb2, Taf7, Stx5a, Tex54, Smc1a, Ribc1, Aars1, Hbp1, Cyc1, Tnfaip1, Ift20, Cacybp, Jpt1, Upf3b, Cep41, Cdk2ap2, Ggnbp2, Ap3m2,
Rbm27, Os9, Snx5, Mgme1, Txnip, Smarcd2, Map10, Zfp513, Nfatc3, Tars2, Ift46, Rpl35, Fam204a, Spryd3, Hikeshi, Klhdc8b, Nktr, Tmem218, Cnot6l, Ankrd13c, Mphosph6, Eml5, Zdhhc16, Exosc1, Taf1d,
Bkgd, Rps2, Opa3, Trappc11, Rwdd4a, Mrpl20, Kctd5, Immt, Cnot1, Hyou1, Tbcd, H2bc4, H2ac6, Dhx33, Hnrnpr, Zfc3h1, Thap2, Zbtb2, Zfp869, Rpl27a, Fdft1, Tsr1, Sgsm2, Dmxl1, Gpr108,
Akap8l, Ensa, Riok2, Laptm4a, Ndufs1, Eef1b2, Dapk3, Nfe2l1, Tedc1, Sf3b5, Fsip1, Yif1b, Mrps7, Gga3, Arap1, Tmbim6, Ap1g1, Got1, H2-K1, Zrsr2-ps1, Commd1, Lin7c, Ptbp1, H2-Aa, Cops3,
H2-T22, Gm6034, Cnot2, Nasp, Prkaca, H2bc7, H2ac7, Dgke, Zhx1, Thoc6, Hcfc1r1, Nup62, Il4i1b, Atf5, Nxt1, Ksr2, Thoc1, Psmd4, Supt16, Srsf5, Morn2, Dhx57, Sbno1, Eri3, Nf2,
Prdm10, Ltn1, Tomm40, Tbl1xr1, Morf4l1, Dnah6, Usp37, Cnot9, Rnf26, Cnpy2, Nudt13, Togaram1, Klhl28, Oasl1, Glrx5, Gatad2b, Slc25a25, Snx32, Mrpl37, Cyb5rl, Fyco1, Rps15, Zfp472, Ddx23, Nap1l4,
Dcaf7, Smc1b, Tnrc6b, Nmt1, Tssc4, Qki, Scrn3, Cyth2, Cirsr, Rpf1, Cul3, Incenp, Ccnj, Tsacc, Gtpbp2, Cct3, Rrbp1, Kank3, Upf3a, Rad54l, Zfp654, Cggbp1, Recql, Golt1b, Poll,
Dpcd, Ccdc61, Ankrd39, Qtman, Tpcn1, Drc10, Zfp120, Pdp2, Golph3l, Tfcp2, Mettl8, Kat6b, Dcaf17, Rbpj, Ube2i, Drosha, 6030458C11Rik, Tmem116, Erp29, Gps2, Ogt, Phpt1, Ttbk2, Wdr5b, Ppp1r2,
Pcf11, Acyp1, Fam185a, Ddx3x, Ccdc146, Serbp1, Hltf, Ube3a, Cd74, Pxmp4, Chchd6, Pan2, Btrc, Ap2m1, Fkbp14, Hnrnpab, Ate1, Ogdh, Wbp11, BC049715, Rps11, Sfpq, Pou4f1, Swsap1, Ints13,
Fgfr1op2, Rictor, Rptor, 6430571L13Rik, Cabin1, Nutf2, Anp32a, Usp5, Cdca3, Fdxr, Unk, Coq7, Tprn, Maco1, Mrpl34, Zfyve21, Xrcc3, Ap2s1, Leng8, H2-Q8, H2-Q6, Kdm4a, Sh3bgrl, Pgd, H2ac25,
Sarnp, Ormdl2, Tab2, Add1, Slc68a1, Dohh, 2610008E11Rik, Kansl2, Ccar2, Zfp740, Scd2, Map3k3, Ivd, Me2, Dcaf15, Iffo1, Wrnip1, Smg8, Mospd3, Pwwp2a, Camta1, Stag3, Gpc2, Zfyve26, Rad51b,
Atf4, Rab3a, Gatad2a, Lamtor4, Crtc1, Top3a, Smcr8, Fmr1nb, Zfp53, Tap1, Psmb9, Pxmp2, Pole, Fam161b, Coq6, Cfap70, Oscp1, Vps35, Orc6, Kif1b, Hspa14, Cdnf, Chchd2, Setdb2, Gm45935,
Cab39l, Tmx3, Grcc10, Zfp968, Zfp967, Zfp966, Trappc1, Cntrob, Csrnp1, Ptges3, Sf3b2, Tia1, Zkscan2, Smpd3, Tmpo, Yipf2, Timm29, Snapin, Armc1, Akr1e1, Tmem203, Ndor1, Utp23, Slc46a3, Ugp2,
Med30, Mvk, Mmab, Atxn2l, Smg7, Peak1, Nudcd2, Hmmr, Hmg20a, Chchd2l2, Actr1a, Srebf1, Mat2b, Xpo1, Elmo2, Zfp951, Fam76b, Cep57, Smc4, Ift80, H2-Ab1, Hmgcs1, Snrnp70, Thap11, Tlk2,
Calr3, 1700030K09Rik, Krr1, Zfp961, Mphosph9, Mtrfr, Setdb1, Abcb8, Ttll9, Taf11, Lcmt2, Mapda, Mccc2, Tpr, Odr4, Spc24, Ckap5, Sf3a2, Plekhj1, Ilf2, Abl1, Araf, Trmt2a, Supt7l, Slc4a1ap,
Ranbp1, Haus4, Rnf13, Zscan22, Psmb8, Tent2, Sephs2, Cyb5a, Trip4, Zfp809, Ip6k1, Grb2, Zfp174, Tesk2, Rab40c, Msantd4, Mzf1, Prpf8, Abhd8, Tle3, Otulin, Cdkn2d, Pigyl, Zfp101, Washc3,
Zc3h10, Sars2, Mrps12, Dnajb5, Srpra, Foxred1, Srm, Ppm1b, Tspyl4, Copz1, Kctd9, Cdca2, Sap30l, Cep85, Flywch1, Tmem97, Chchd3, Prim1, Dcaf11, Pam16, Crebrf, Sertad2, Polr3h, Nucks1, Usp53,
2010003K11Rik, Qtgal, Ndufs8, Srp72, Zfp143, Zfp972, Srsf1, Pnisr, Wdr46, Pfdn6, Drg2, Cog3, Rps5, Atxn10, Pprc1, Klhl25, Myb, Zbtb26, Rabgap1, Rapgef6, Zfp574, Vps51, Zfp952, Jtb, Jpt2,
Rplp0, Hspa12a, Eno4, Psmg1, Arf2, Csnk1g1, Clstn3, Gspt1, Sirt2, Nfkbib, Fkbp8, Elavl1, Ptpn23, Nicn1, Snupn, Tmem160, Pcid2, Cul4a, H2bc24, H2bc23, H2ac24, H2ac23, Ccdc66, Fbxl20, Ncoa2,
Inpp4b, Ruvbl2, Gys1, Zfat, Fbxw11, Zfp958, Psma5, Ruvbl1, Anapc5, Fryl, Iars1, Rnd1, Actr1b, Ube2s, Rbx1, Kdm4b, Calcoco1, Kif2c, Xrra1, Spcs2, Zfp867, Pogz, Rab4b, Rpl27
